Organism: Mus musculus
Source: Gene Ontology annotations
Aspect: biological process
Evidence codes: IBA biological aspect of ancestor; IDA direct assay; IEA electronic annotation; IMP mutant phenotype; ISO sequence orthology; ISS sequence or structural similarity

Genes annotated directly (7):
- Abcd1 (ATP-binding cassette, sub-family D member 1): involved in, IMP PMID:18723473; IBA; ISO; IEA
- Acox1 (acyl-Coenzyme A oxidase 1, palmitoyl): involved in, ISS
- Abcd3 (ATP-binding cassette, sub-family D member 3): involved in, IBA; IEA; ISO
- Abcd4 (ATP-binding cassette, sub-family D member 4): involved in, IBA
- Slc27a2 (solute carrier family 27 (fatty acid transporter), member 2): acts upstream of or within, IMP PMID:12719378
- Abcd2 (ATP-binding cassette, sub-family D member 2): involved in, IMP PMID:18723473; IBA; ISO; IEA
- Slc27a4 (solute carrier family 27 (fatty acid transporter), member 4): acts upstream of or within, IDA PMID:17522045

GO term: very long-chain fatty acid catabolic process
The chemical reactions and pathways resulting in the breakdown of a very long-chain fatty acid. A very long-chain fatty acid has an aliphatic tail containing more than 22 carbons.
Identifier: GO:0042760
Synonyms: very-long-chain fatty acid breakdown; very-long-chain fatty acid catabolic process; very-long-chain fatty acid catabolism; very-long-chain fatty acid degradation
Parent terms: is a very long-chain fatty acid metabolic process; is a fatty acid catabolic process
